Relations of Homo sapiens PRDM4 in MSigDB transcription factor motif sets, through Pathway Commons

PRDM4 has its expression controlled by ARNT; MAX; MYC; RFX1; TFCP2.